Organism: Homo sapiens
Source: DISEASES (Jensen lab), experiments channel; confidence from 1 to 5

Genes annotated directly (2):
- ZRANB3 (zinc finger RANBP2-type containing 3): confidence 2, TIGA
- RAB3GAP1 (RAB3 GTPase activating protein catalytic subunit 1): confidence 2, TIGA

Genes annotated directly: confidence 1, TIGA (12):
ACYP2, ARHGAP28, BAZ2B, ESR1, GRIA1, KCTD1, KLF12, LAMA1, MAML2, WDSUB1, ZNF365, ZNF385B

Term: cardiac arrest
A congestive heart failure characterized by a sudden stop in effective blood circulation due to the failure of the heart to contract effectively or at all.
Identifier: DOID:0060319
Synonyms: Asystole; asystoles; Cardiopulmonary Arrest; circulatory arrest; heart arrest
Parent terms: is a congestive heart failure
